# Regulatory T(Treg) cell, Skin, Primary cutaneous B cell lymphoma

Organism: Homo sapiens
Source: CellMarker 2.0
Tissue: Skin
Condition: Primary cutaneous B cell lymphoma

Marker genes (6):
- PDCD1 (programmed cell death 1): experiment (PMID 33482123)
- CTLA4 (cytotoxic T-lymphocyte associated protein 4): experiment (PMID 33482123)
- ICOS (inducible T cell costimulator): experiment (PMID 33482123)
- TNFRSF18 (TNF receptor superfamily member 18): experiment (PMID 33482123)
- TIGIT (T cell immunoreceptor with Ig and ITIM domains): experiment (PMID 33482123)
- TNFRSF4 (TNF receptor superfamily member 4): experiment (PMID 33482123)

Cell Ontology: CL:0000815
Papers: Oncolytic virotherapy-mediated anti-tumor response: a single-cell perspective. Cancer cell 2021 (PMID 33482123)
